Organism: Schizosaccharomyces pombe
Source: PomBase single-locus phenotype annotations

Genes whose perturbation gives this phenotype (2):
- bub1 (protein kinase Bub1): bub1delta (deletion, cell growth assay) PMID:14730319
- sgo1 (shugoshin Sgo1): sgo1delta (deletion, cell growth assay) PMID:14730319

Phenotype: abolished protein localization to pericentric heterochromatin during meiotic prophase I
A cell phenotype in which the localization of a protein to pericentric heterochromatin is abolished during prophase of the first meiotic nuclear division.
Identifier: FYPO:0007650
Synonyms: abolished protein localization to centromeric heterochromatin during meiotic prophase I; abolished protein localization to nuclear centromeric heterochromatin during meiotic prophase I; abolished protein localization to pericentric heterochromatin during prophase of meiosis I
Parent terms: is a abnormal protein localization to pericentric heterochromatin
